ZNF709 (zinc finger protein 709)
Homo sapiens, ChEA3 tissue library, urinary

Content: genes co-expressed with the factor in samples of this tissue

Co-expressed genes (300):
ZNF84, ZNF135, REST, RP11-571F15.3, TIA1, ZNF354C, ABI2, LDAH, SENP7, PYGO1, ZNF197, ZNF606, TRGJ1, TRGJ2, RP11-474L23.3, ZNF559, ZNF610, RP11-421N8.1, ZNF660, N4BP2, ZNF738, SRSF12, PPP4R2, MTCO3P9, EPM2AIP1,
IL17RD, ZNF542P, ZNF776, TFDP2, CLHC1, CYP20A1, ZNF253, KIAA1143, ZNF681, TBC1D3H, TBC1D3G, SMAD9, ZNF141, ZNF772, VN1R1, FZD3, TMEM169, ZNF502, RP1-138B7.4, ZNF43, TUT4, CCDC178, DNAH10OS, RP11-483E23.10, GPX7,
BMPR1A, WDR19, ZNF730, ZNF250, ZNF555, MEIS1, ZNF441, ERBB4, CTC-359D24.3, C2orf68, PCMTD2, NAALAD2, ZNF124, COL9A1, HP1BP3, WNK3, ZNF627, ZNF518B, GOLGA6L17P, C1QTNF7, ZNF248, RP11-275O18.1, ZNF300, UNC5C, RP13-213K19.1,
TMEM170A, AC074141.1, C8orf44, ZNF326, SPATA17, GRIN2A, SKIDA1, ZNF260, SECISBP2, FAM161A, APPBP2, CEP162, CGGBP1, CEP95, RP11-61K20.1, CEP57, CADM1, CBX5, CTC-394G3.2, TTC14, TSPYL3, LUC7L, NPHP3, TMEM67, LRRIQ1,
RFTN2, ROBO2, ZNF548, ETNK1, RO60, SENP6, ZSCAN26, AASDH, RCN2, CEP135, RP3-378P9.2, RP11-158I9.1, DRC9, C6orf118, ZNF286A, KLHL24, ZFP14, HNRNPDL, ZNF663P, SCUBE3, NREP, ZNF181, ZNF100, ZFYVE16, ZNF20,
GRIK2, NKAPD1, ARMC3, DPP10, GPRASP3, RP11-709A23.2, DYNC2LI1, DCAF16, INIP, ZNF558, RBBP4, CASD1, GDF11, SMAD4, GCFC2, ZNF3, TMEM184C, HTR2B, YPEL1, ZNF454, ZNF616, VN1R80P, ZRANB3, ZNF439, EFCAB7,
ZBED5, OPCML, ZNF214, MRPS18BP2, EXTL2, CSRNP3, CRBN, PDIK1L, WT1, RBM11P1, SMARCAD1, ZNF254, RP11-769N22.2, ZNF677, ICE2, ADGRL3, PRTG, ZNF121, ZNF10, SNRPEP8, ANGEL2, KRABD2, UPF3A, PNMA8A, SEMA3D,
KCTD6, LRRC49, PCDH18, SIKE1, AC112497.1, ZNF708, KCNT2, CFAP91, ZNF334, CENPC, CEP78, CCNT2, NAA16, AC105052.1, DPY19L3, PPIL3, GPC3, MLH3, LCORL, TRIM52, CCDC66, ZFP37, ZMYM5, HNRNPDLP4, ARID4B,
PLEKHA1, THAP5, RP4-633I8.3, COA5, SHISA2, RPAIN, GPBP1, CTC-459F4.8, ZNF33A, ZFP3, FAM204A, S100PBP, GUCY1B1, NKTR, CLK1, RP11-1264N5.1, RP11-887P2.3, TUBD1, NPHP1, LYPD1, PDE6B, ZNF671, ADGRG2, ZNF354A, ZNF594,
AC003045.1, OTUD3, GOLGA6L9, CDH7, ZNF559-ZNF177, CRIPTOP7, STMN1, IPO5P1, IFT80, WDR48, EGFEM1P, CEP97, PCM1, ZNF595, ZNF426, ST6GAL2, EML4, ZNF605, LRRC34, FREM1, RP11-697E2.9, MAP9, KIAA0753, TMEM100, ZNF83,
TRMT13, ZBED11, ZNF876P, TSPAN6, BLOC1S5, RP11-188P8.3, RGPD6, OLFM3, PPP1R9A, SLC30A6, KATNBL1, HIKESHI, RP11-382A20.3, ALG10B, ZNF514, DACH1, GRM7, FAM133B, ZNF429, TGIF2, CHRNA7, GLT8D1, NEMF, GCC2, KLHL27,
CEP41, WHAMMP2, ARHGAP28, PLCH1, RFX3, ZBTB10, TRIM45, RAB11FIP2, ZNF682, ZC3H8, RP11-437B10.1, CMTR2, RP11-692M12.5, THEM4, PMS1, MTERF4, SFPQ, DAPL1, RP11-15B17.2, ZFX, DGKK, MEAF6, ZNF780B, DCUN1D4, CRIPT
